Organism: Homo sapiens
Source: CellMarker 2.0
Tissue: Brain
Condition: Intracranial Aneurysm

Marker genes (2):
- CCR6 (C-C motif chemokine receptor 6): experiment (PMID 26667180)
- CXCR3 (C-X-C motif chemokine receptor 3): experiment (PMID 26667180)

Cell type: T helper1 (Th1) cell, Brain, Intracranial Aneurysm
Cell Ontology: CL:0000545
Papers: Dysregulation of CD4(+) T Cell Subsets in Intracranial Aneurysm. DNA and cell biology 2015 (PMID 26667180)
